# PLPP4

Organism: Homo sapiens
Source: miEAA, miRTarBase mature

microRNAs (12):
- hsa-miR-148a-3p
- hsa-miR-148b-3p
- hsa-miR-152-3p
- hsa-miR-1825
- hsa-miR-186-5p
- hsa-miR-199a-5p
- hsa-miR-199b-5p
- hsa-miR-3925-3p
- hsa-miR-4252
- hsa-miR-455-3p
- hsa-miR-4793-3p
- hsa-miR-508-5p
